Disease: congenital disorder of glycosylation Ic
Species: Rattus norvegicus
Database: Alliance of Genome Resources disease annotations
Description: A congenital disorder of glycosylation I that is characterized by psychomotor retardation with delayed walking and speech, hypotonia, seizures, and sometimes protein-losing enteropathy and has material basis in homozygous or compound heterozygous mutation in the ALG6 gene on chromosome 1p31.
Identifier: DOID:0080555
Synonyms: ALG6-CONGENITAL DISORDER OF GLYCOSYLATION 1C; ALG6-RELATED CONDITION; carbohydrate-deficient glycoprotein syndrome type I, with deficient glycosylation of dolichol-linked oligosaccharide; carbohydrate-deficient glycoprotein syndrome type V; CDG1C; CDG Ic
Parent terms: is a congenital disorder of glycosylation type I; is a autosomal recessive disease
Evidence codes: IEA electronic annotation

Associated genes (1):
- Alg6 (ALG6, alpha-1,3-glucosyltransferase): implicated via orthology, IEA based on ALG6 (Hsa)
